Organism: Homo sapiens
Source: Probes & Drugs

Targets (16):
- CCNA2 (cyclin A2): biochemical pActivity 6.66
- CCNB1 (cyclin B1): cellular pActivity 5.43
- CCNE1 (cyclin E1): biochemical pActivity 6.3
- CCNE2 (cyclin E2): biochemical pActivity 6.3
- CCNH (cyclin H): cellular pActivity 5.04
- CCNT1 (cyclin T1): cellular pActivity 5.64
- CDK1 (cyclin dependent kinase 1): inhibitor; biochemical pActivity 5.38
- CDK2 (cyclin dependent kinase 2): biochemical pActivity 6.66
- CDK5 (cyclin dependent kinase 5): cellular pActivity 6.38
- CDK5R1 (cyclin dependent kinase 5 regulatory subunit 1): cellular pActivity 6.38
- CDK7 (cyclin dependent kinase 7): cellular pActivity 5.04
- CDK9 (cyclin dependent kinase 9): cellular pActivity 5.64
- MNAT1 (MNAT1 component of CDK activating kinase): cellular pActivity 5.04
- PDE10A (phosphodiesterase 10A): biochemical pActivity 5.89
- PDE4D (phosphodiesterase 4D): biochemical pActivity 6.38
- PDE5A (phosphodiesterase 5A): biochemical pActivity 6.64

Compound: CVT-313
